Gene set: CBX3 (part 2 of 4)
Species: Homo sapiens
Database: Harmonizome dataset ENCODE Transcription Factor Targets
Description: chromobox homolog 3. At the nuclear envelope, the nuclear lamina and heterochromatin are adjacent to the inner nuclear membrane. The protein encoded by this gene binds DNA and is a component of heterochromatin. This protein also can bind lamin B receptor, an integral membrane protein found in the inner nuclear membrane. The dual binding functions of the encoded protein may explain the association of heterochromatin with the inner nuclear membrane. This protein binds histone H3 tails methylated at Lys-9 sites. This protein is also recruited to sites of ultraviolet-induced DNA damage and double-strand breaks. Two transcript variants encoding the same protein but differing in the 5' UTR, have been found for this gene.[provided by RefSeq, Mar 2011] (NCBI Entrez Gene Database, 11335)
Link: http://www.ncbi.nlm.nih.gov/gene/11335
Set type: transcription factor
Association: target gene-transcription factor associations by binding of transcription factor near transcription start site of gene
Measurement: transcription factor DNA-binding by ChIP-seq

Genes, continued:
COPA, NPAT, CD99L2, KIFC2, MANEAL, ATP13A2, DDRGK1, SNX16, DNAJC10, RBBP8, SERF2, SNORD61, LOC100132735, SNTB2, NMI, SMURF1, HJV, FANCG, EFCAB7, U2SURP, LIMK2, CHP1, TRIM38, E2F7, GDAP2,
HBS1L, SLAMF6, TMEM170A, PFKP, HMG20A, SH2D1B, PIERCE1, APOE, OSR2, SNRNP35, MGA, TAB3, SLC11A2, SET, CCDC7, JMJD6, SLC35E1, ABTB2, CHEK2, H2BC8, AP3M2, CENPE, NT5C, TMEM135, ECD,
PSMD7, EXO5, HEMK1, ATPSCKMT, MIR3665, MIR4711, DSCR4, TSGA10, ATXN7L3B, PIK3CD-AS1, SNORD36B, RAP1A, GHITM, QSOX2, CCAR2, HK2, EPHB3, CMAS, E4F1, PCED1B, INO80, EXTL2, LOC286059, C7orf25, MIR299,
RAD54B, TMEM131L, RPL13AP5, ITPK1, RNF2, SINHCAF, FBN1, CTNS, DGKE, TOR2A, MIR3138, IPMK, FIGNL1, NSMCE1, ELF1, LOC100505666, PHF19, CA3, FTLP10, MIR3127, GAL, ATXN7L3, PPCS, SLC7A11, DLL3,
FDPS, PARP12, KIF18A, EMC1, GDAP1, MCCD1, RNF44, RPS6KA1, SPATS2, TULP3, RPGRIP1L, CAND2, FGFBP3, NUDC, CDC42BPB, NUP188, CNTNAP1, SPPL3, OXA1L, ICA1, FBXO41, PLBD1, ANXA2R, HCN2, CCDC14,
CHCHD5, H3C1, DEF6, EFCAB14, LOC100506804, CTU1, MTHFSD, FPGT-TNNI3K, TBL2, PGAP4, C22orf39, CCDC163, FKBP3, FAM170B, NRTN, TMEM70, GOLGA2, FABP5P3, PPP1R14D, RNMT, NEAT1, RPL35, ESS2, NAB2, IFI6,
ST7L, ACTMAP, ISYNA1, TTI2, BCRP2, NBPF11, FAM24B, SAMD4B, MYO7A, SNAR-C2, CLCN7, MFN2, IGFBP6, NLRP11, SLC26A8, GRM8, PCDHGB5, MIR3667HG, MYC, ERLEC1, SEPTIN2, NRIP1, R3HCC1L, INTS1, GSS,
PHF20, DLG1, MXD4, OR10S1, GCC2, MIR181A2HG, MIR4422, MIR3153, HORMAD1, CCDC116, TMEM109, BTN2A1, CERS5, DSCC1, TMEM62, ANKRD18DP, MGC72080, PCF11, CHAD, DARS2, IL18BP, MIR191, CEBPB, MARCKSL1, MRPL53,
BCL7B, BCL2L11, SPR, BTD, ARRB1, ORM2, NAA16, TM9SF3, KRTAP7-1, MKNK1, HS2ST1, ESPL1, GEN1, SARS1, OPA3, IER3, RNASEL, FDXR, NDUFS1, DDX11L1, NAA11, AARSD1, MSANTD3, ST6GALNAC1, BCAR1,
RUBCN, MYH16, NKAPP1, CCDC22, DCUN1D3, MTHFD2, FAM167B, SYNRG, MIR3180-4, AEBP2, RLIG1, DNAJB11, PWP2, TUBB2B, GINS2, PTGR2, PLEKHN1, SF3B5, CRB2, GOT2, STRN3, UCKL1, HHEX, PADI4, CRAT,
PIK3CD, TMT1A, ANKLE1, PDE5A, DTX3L, OTUB2, STEAP1B, HIGD2A, ABCD4, EARS2, SNORD75, MIR125A, NHEJ1, PINK1, ARRDC3, CDK7, PIEZO1, CHCHD1, ALDH1L2, FAU, ERH, PSMD5, HACD1, GAN, KPTN,
RUNX1, THNSL1, DUSP6, FADD, TIPARP-AS1, TAL1, RPL7, STK11, CSE1L, NR1H2, TMEM50B, TIMM10, TMEM119, SELENBP1, ARL6IP1, MIR4781, COG3, MIR4273, MIR564, RAB6A, RBSN, SUGCT, CMC2, PWWP2A, LIG3,
SLC39A1, DHX8, KHDRBS1, PTGES2, SNX8, BUD31, CDON, BICD1, PRPS1, ESD, PSMA2, ELAVL1, SMAD2, ING2, NALF2, SC5D, LAMTOR3, H2AZ2, RHOF, CDV3, BKGD, DIAPH3, DNMT1, DEPDC7, SNORD55,
DDX51, C1orf50, DACT3, NICN1, FRYL, EIF4E, MRPS25, DNASE2, TIPE3, PDCD6, BOLA1, NDUFB4, PIAS4, TMEM117, DTWD2, PSMC3IP, DHRS12, MIR3935, SLC30A7, PPP1R15B, CCNL1, PDF, N4BP1, MIR29A, DYNLT1,
ENTPD5, TRIT1, LOC283335, NANOS2, MFSD6, NABP1, HARBI1, DNASE1L1, HEXD, RPS3, MACROH2A1, SPRING1, TMEM38B, C1D, UBE3C, PABPC4, RAMAC, TUBGCP3, SKIL, SMA4, H4C9, SCAMP2, CCDC159, RARS1, COL16A1,
SLC35B3, EPB41L5, HPGDS, BCL2L10, ACP5, CDC37, INMT, TMEM256-PLSCR3, SH2D2A, PRKAR1A, PRSS57, TMEM183BP, CFH, CMTM4, UBE2S, DUSP18, LINC01194, NEMP1, SEC22A, CCDC166, MED20, EZH2, DBF4, ADSL, CMC1,
CRELD1, NGFR, NUDT4B, MATCAP2, MYH9, SNHG1, PDZD8, MIR3960, DOCK9, CAHM, LINC00652, MAPKBP1, SPRYD7, LCOR, MCM6, TRIM52, TBC1D12, SPAG17, CIAO2A, SMARCD3, KRT8, CXCL2, MIR3180-3, CDC42EP4, ARHGEF17,
LTK, ISY1-RAB43, NAT8B, BTBD7, HENMT1, OR11L1, STAR, MRE11, MVB12A, TSNAX-DISC1, C19orf48P, GLRA3, LOC100533997, PRAME, SUSD3, LOC100507217, MAN1A1, STUB1, LAMTOR1, CASS4, ERBB2, GM2A, SIX5, LOH12CR2, MRPL36,
SPRED2, UBE2D2, PLK3, H3C15, EEF1AKMT2, TRUB1, ANKRD17, SLC25A45, PICALM, TMEM68, FZD5, MAP3K14, PRDX1, TOP3A, SELENOK, GRPEL1, SELENOW, IP6K1, GPN2, FARSA, MAF1, ATN1, COXFA4L3, SPO11, SYNGAP1,
SNAR-G2, MRPL19, DNPEP, UBE2T, MRPL24, NUDCD1, KATNB1, CALR, NR2F2, RBBP9, FXN, PIK3R3, FAF2, SLC4A1, NBEAL2, SMG6, FBXO17, EIF4A1, PHRF1, GEMIN6, DYNC1LI2, ACBD7, LOC100129931, TNNI3, FLJ40194,
NRM, TTC9C, SOX18, ABHD8, RSAD1, MIR4515, IK, ENTPD3-AS1, PDCD4, ACTL8, HOOK3, MIR211, SYAP1, RBM12, CPS1, OTUD3, MARCHF7, KIAA1328, CEP20, SNAR-A14, DOCK6, PAK1, MEIS1, DYNLT2, NRBP1,
NCDN, RAN, MIR337, ANO9, MARK3, PLA2G4C, FAM86C1P, TMEM33, ATPAF2, MAZ, CKMT1B, ANAPC15, GMCL1, MSANTD4, FAM216A, PUM3, NALF1, RNF169, ZNG1A, IKBIP, RIMOC1, GAGE12D, GALNTL5, MIR7-3, COCH,
SNORD31, IGF2R, BAG1, MIR3907, RPN1, HERPUD1, FXYD6, ABHD1, MGAT2, SPATA17, OAF, PMS2P2, TBCE, ENTPD7, GYPE, DNM1L, C6orf52, SACK1H, MIR10A, SORD, PSMB2, SUCLG1, ITPR1, TDRD7, CSTPP1,
RAB40B, MAP4K5, DYRK3, VPS26C, PPP2CB, HS1BP3, TM2D3, PCDHGB7, SRRM1, KAT7, MAST4, OPN1SW, ADAMTS3, PMF1-BGLAP, ETS2, NPM1, EZH1, TACR3, NCCRP1, SPEG, NNT, NOB1, IFT54, SMIM13, KCNQ5,
KIF24, MCM3, KCNMB3, SNORA6, FBXL20, TACO1, HES3, LOC148696, GCC1, TMBIM1, KCTD9, CCND1, HMBS, SLC25A13, ANGEL2, CARS2, EXOC7, GP6, RPTOR, TMEM9B, ATP6V1G2, SLC30A2, HFE, CT55, MITD1,
TIPIN, CAPN7, SAXO2, CHKA, COL4A6, RAD23B, TEDC1, ETF1, PLCG2, CCNP, CCDC162P, MXRA8, CLHC1, RRP1, APEX1, SLC35B4, GNAZ, SGSM1, MIR412, TMEM97, RPL30, PALMD, PFN1, CTAG1B, LDB1,
C2orf42, NDUFB8, FLVCR1, EMG1, COL1A1, BCL2L2, SEC24B-AS1, DNMT3A, CCT6B, AVPI1, TMED7-TICAM2, PAGR1, LRRN4, HSCB, GRHPR, ANGPT1, NAA30, SLC4A1AP, SNAP47, DBP, SFPQ, EBF1, CA6, AEN, CCN1,
PNMA1, AK2, OPRL1, MRPS22, SIRT5, TMEM53, DPY19L1, ATXN1L, SNORD114-28, SULT1A2, EMP3, LDLRAD3, DUSP11, CUL1, IPPK, LINC02716, INSM2, ING4, OR13C8, MFSD2B, MIR330, GTF2IRD2B, ATP2C1, NSUN5P2, PANK3,
TMEM115, PITRM1, RALY, LSR, MZT2B, MCM3AP, LETM2, U2AF2, HMGXB3, CYREN, MED29, PDIA3, FAM86HP, RFX2, KLHL20, SSNA1, H1-5, HTR5A, RASGRP3, DKFZP434J0226, TMEM101, ATG16L2, FRA10AC1, ATOSB, PPDPF,
IL34, TNPO1, PTK6, PURA, EIF4H, GINS3, NUP210, DHX33, HSF1, ERCC8, DIRC1, NQO1, SH3RF2, CORO7-PAM16, FAM53C, PGBD2, PHF6, LRRTM3, AK7, PDE6D, CHERP, MUL1, TRAPPC13, SH3PXD2B, SSH2,
ANKS3, ISY1, TRIM44, SNX1, CYB561D2, SLC9A8, SLC9A2, TMEM50A, GPR180, SEC23B, NANS, UCK1, SLMAP, MRGPRX1, APIP, NDUFA8, STX6, PTBP3, AKAP9, ANKRD18A, KBTBD2, ATP6AP1, STUM, PPP1R3A, LINC01621,
TMEM187, APOC1, NVL, CRYM, LDLRAD2, METAP1, MIR3912, KIF5B, LOC100507053, KPNA1, MAGEF1, POLRMT, TERF1, KCNC3, SERGEF, CELF1, C1QBP, HNRNPH1, PHF14, IRF6, MIR4707, MTREX, LAPTM5, ARIH2, DNAAF6,
C8orf44, THYN1, CNPY4, AGBL2, MYRF-AS1, DHX37, DHRS1, SNHG4, TTC41P, SENP3, H2BC7, MIR4488, NOL7, AOPEP, MIR373, CFAP43, SMIM3, LINC00475, LOC100270746, DYNLRB2, CES2, MIR4647, RSRP1, RABL2A, CCDC88C,
COPZ1, DNAJB12, CETN2, TIAL1, MIR3128, GEMIN8P4, SNX5, LINC00862, SEPTIN7, ERI2, RHOQ, STAM2, SUGP2, MTG2, PIGA, SIK2, SLC4A11, NIM1K, ATP8B3, RSF1, TBX10, ARSK, AIRIM, ATP10D, POFUT2,
CIAPIN1, CCL25, SLC25A4, CTRC, ASB8, SNORD115-3, SHQ1, RPLP2, NEDD1, SELENOM, COL6A1, RNASEH2B, PMF1, SPHK2, MIR4665, ANKRD20A4P, MMUT, MREG, ELOVL3, TMSB10, N4BP2L1, MTOR, SNAR-B1, ELN, SCO2,
DRC7, PSMC1, WDCP, TRIM72, GUSBP5, NFE2L1, CHD6, CYP2S1, PTPN18, SHROOM1, IL6R, HMGB2, ABHD14A-ACY1, H1-6, FXYD3, SPIDR, CYP3A5, ACTR2, LMTK2, DQX1, PTGDS, HOXB5, TAF4, C3orf18, TTLL1,
SLC12A5, SLCO4C1, HES2, SEZ6, CDC42, TARDBP, GPATCH1, C10orf95, RESP18, TSFM, PLXNB3, SLC61A1, HBG1, UBE2G1, NHEG1, PKMYT1, SNORD115-15, SPRY1, NAPEPLD, DCAKD, CNTD1, TUBGCP2, APOBEC3F, MIR22HG, BCL6B,
PITPNC1, KLK8, MTMR12, IFITM3, AGTRAP, NR1D1, FOXK1, MRPL37, LOC728739, PDK1, PIGF, CRTC1, RAB5A, ESCO2, RAB31, FOXD3, ANXA5, NOP16, POGLUT1, ABCC4, RBM4, MYBL2, MIR4258, PSMB4, PDIA5,
COQ2, FAM86FP, ITM2A, TMEM134, TRIM32, NUS1, PCNA-AS1, MIR4252, MAP1S, SPG21, KCTD2, SCAP, LOC285889, ESR2, SIRT3, CETN1, OSBPL2, SNORA26, FGF22, MRPS18C, MIR3175, CTR9, PNMA8A, DCAF4, SBDSP1,
GUSBP2, ENOSF1, PTGER3, TBXA2R, NFKBIB, POMT1, SKA1, TOMM7, SLC30A1, POR, ADI1, TMEM143, GPR158, SOCS3, RECQL5, FBXO38, CEP95, ALDH6A1, AQP1, DYNLL2, RASA1, GJA10, POLR1A, MYLK-AS1, OGFOD2,
KANSL1L, RAB3A, NAGPA, COX18, PDK2, TMPRSS9, MIR4651, ETFB, NABP2, TOR4A, HOXC13, RAP2B, ESCO1, REV3L, METTL26, FBXO9, PSMB6, DDN, AQP11, TAF7, SKIC3, L2HGDH, RAET1K, LOC100507600, OSBPL3,
SLC18B1, RPA4, KANK3, ARF5, TSPAN13, TRIM24, TREX1, UBP1, IL22RA2, TGIF2-RAB5IF, CWF19L2, FDXACB1, TNFSF12-TNFSF13, PIGO, B4GALNT1, DDX19B, NDUFB7, CEP76, MAD1L1, MICAL1, OMP, SLX4IP, IL36R, TMEM267, IRAK4,
MYRF, CKLF-CMTM1, BICD2, UBQLN2, MIR4505, ACSL4, OSCAR, PMAIP1, SACK1G, FAM222A, ITLN2, MOCS3, MRPS6, MBTD1, TMEM164, CPTP, EFNA4, BPHL, RPLP1, CDC25C, TEX19, CA11, KIAA1586, H3-3A, HEATR3,
TMUB2, SLC45A3, DMAC2, MIEN1, UBE2N, MIR769, CHST7, CHURC1-FNTB, C19orf12, ARTN, INTS2, EMC4, RABGGTB, FBXL14, SNHG9, MCPH1, H4C15, AGBL4, BAGE3, TMEM160, KRT19, TBC1D3F, SENP1, GTF2H2B, TAF2,
SMG9, PHB2, RRS1, GARRE1, FBXO34, AGPS, DHODH, LOC100289511, SLC25A5, SAPCD2, OSER1, NFKBIZ, GDAP1L1, CYSTM1, ST3GAL1, FGFR3, FHIT, TAMM41, RBM27, EPS15, PLTP, CACUL1, PDXK, LBR, TRIP10,
MIR4685, SNAR-D, EIF6, LOC652276, EBP, SLC25A14, NCKAP5L, HYMAI, IGF1, H3C8, LONP1, CASD1, ODC1, DIPK1A, MAT2B, H2BC5, GCLC, UBR4, SETD9, AGA, MSL3B, SSC5D, GATA5, QPCTL, PLEKHA8,
C11orf21, HAUS4, INO80E, AFF4, NSUN5, ATF7IP2, LINC02875, TAF5, SFXN2, CCDC102B, SNORA52, LIN28B, CBFB, EPHX1, IRGQ, RHOH, COMMD4, RBP1, SIMC1, CCDC66, H4C4, SLC46A3, DLGAP4, UBE2B, TICAM2,
CNTROB, TMED2, CLU, IGF2BP1, HIKESHI, NEBL, EIF2B2, LPIN1, SNORA64, PHTF2, DARS1, DYRK2, RBCK1, EBAG9, MRM1, STAU2, C3orf52, MIR3191, DBNL, TTC32, IFT70A, ARID1B, MED30, PCCB, KBTBD7,
AHI1, MAP1LC3B2, SUPT6H, AP2S1, ARMC3, MCAT, OR1C1, UBALD2, NCKIPSD, SPDEF, OR13G1, RPP38-DT, OCA2, INPP5F, POC5, TOMM34, TMBIM4, OVCA2, ATP5IF1, C8orf82, FXYD6-FXYD2, ETV3, RGR, OR4Q3, GK,
CDKN2C, DBR1, HMOX2, ART5, SNAI1, AKAP7, COL6A4P1, RNASEK-C17orf49, PRDX4, PACSIN3, SNORA78, ADCY10, ARL16, LINC00487, CASP2, SNORD43, UBTF, ABHD11, TNFAIP1, TBX18, MIR3928, CD83, SYNJ1, FHL3, SETD6,
G3BP1, TMX4, DGAT1, DNAJC27-AS1, CIRBP-AS1, HNRNPAB, STT3B, COPS7A, TRIM13, SUCO, C1orf56, LRRC46, BBS2, MRPL45, TEAD4, ASIC1, MSL3, CYP51A1, AASDHPPT, HOXC6, C8orf44-SGK3, TMEM179B, IMPACT, DNMT3B, BET1L,
HSPE1-MOB4, EXOC3L4, SMC5, SLC35E2A, CISD3, DIO3, SERPINB1, ACOT8, ALDOC, TMEM52, SELENOH, IFIH1, CAPN2, POFUT1, MAN1A2, TMEM242, GTF3C2, PMS2P4, DENND5B, KRI1, METTL21A, RSKR, FOXK2, SPATA4, DOLPP1,
TASOR2, MIR148B, UBA1, POLR2D, ARID2, NPY1R, NUP85, MSL1, SETD7, PAQR3, RPS15A, PDLIM5, PTPN22, ADA, SAMD1, SMG7-AS1, C11orf96, STAM, DNM1, SNORD38B, CTSA, PRH1-PRR4, CSTF2, DGCR2, C9orf163,
BID, POM121L4P, FPR3, MED11, DVL1, SHCBP1, CFAP69, NTMT1, SEC31A, PIGH, DPY19L3, COQ3, ARHGAP4, TMEM147, SLC25A38, COX5A, GPRIN1, SLC28A1, SNORD95, LOC284023, NIT2, SLC27A5, MORN1, HDGF, DPF1,
METAP2, ANKRA2, PRKACB, FAM133B, CD151, EFL1, DIPK1B, KLHL11, LINC00466, MOB2, EML2, HBD, MFAP3L, TMEM168, GRSF1, ARPC1A, SLAIN2, ANGEL1, CABIN1, ANP32B, RGCC, AKTIP, LGALS1, ATP6V0E1, DCP1A,
NCF1B, TM2D2, CHD4, GPX4, SPA17, CLPX, TENT2, CYP20A1, ARL14EP, LOC100287036, TM7SF3, SNRPD1, TRMT5, ICAM4, METTL1, GPBP1L1, SAR1A, RAB27B, ABCC10, FNBP1L, MIR4469, TFB2M, B4GALT3, CHTF18, DHX36,
CCDC87, PRMT3, IL40, RPP25L, SNORA84, SNRPA, MIR432, MIR4482, PPM1D, CEP152, CIZ1, FFAR1, MTERF2, NAP1L4, PLK4, BRIP1, POGZ, FBXO36, HMGN2, SPHK1, SMAGP, HDAC8, TENT4B, DEPDC1B, LOC100130992,
ALAS1, H2BC15, RAB29, WASHC2C, AFF1, E2F6, TOMM40, TMEM106C, NRAS, PRG3, MIR4442, DGUOK, CIAO1, UBR2, ALG11, TMEM167A, TRIM21, PTTG1, SNORA44, CYCS, CITED2, C16orf46, TMC6, ACVRL1, PCDH7,
KGD4, BRD9, NCAPH, RBM28, KIAA0586, OSBPL9, PHB1, KLHL41, DENND1B, MXI1, AHSA2P, CARS1, SAMHD1, BRME1, RPSA2, EMC10, TUBB1, CORO7, MRPL12, ENO1, MIR4658, TAOK2, PLBD2, CD68, CFAP410,
TFPT, L3MBTL2, ELAC2, CBX2, EMC9, SNORD115-21, ATAD1, SNORD68, H2BC18, KIF16B, PWP1, ASRGL1, C20orf144, TES, FAM222B, SPDYA, EXOC6B, P4HA2, LOC401127, IFNGR2, NFYB, PCDHGB6, RGS9BP, SUMO1, BOLA2B,
ATP5F1C, NEFH, APOC4-APOC2, PAFAH1B2, FARSB, MIR4690, GTF2A2, DNAJC18, AKIRIN2, MLF1, SNORD76, ADCY4, RIC8B, PCGF3, CECR7, SELPLG, ARL5C, AZI2, RABL6, BMPR2, PCNT, MTMR8, MTFP1, ERCC1, OGG1,
ATXN1, STMP1, MAPK14, SNX15, KLHL6, MFSD8, MORF4L2, CCT6A, SKINT1L, ROMO1, SPCS2, JOSD1, LGALS8-AS1, SNX30, GIPC1, ERMN, C1orf122, SLC1A4, IQCE, MICOS10-NBL1, SUMF2, SMPD2, LRRC59, FAM47E, MRGPRG-AS1,
RAD51L3-RFFL, AP1M1, TROAP, GPR37L1, SLC17A5, ZFTRAF1, CELF3, TRMT2A, DBIL5P, D2HGDH, NAT9, MTX3, RRP7A, ACVR1C, ATAD5, ERO1B, MTFMT, AKIRIN1, SRSF10, ESYT1, GRIN2D, ELP1, ENY2, GABPB1-IT1, TRAPPC14,
TSPEAR-AS2, SNAP29, SPATA31E1, CLASP1, CTSD, PAPOLA, GPN3, ARMC8, FAHD1, PJVK, C4orf51, ADPGK, RAB24, DDB1, CLDND1, PAX6, SRD5A3, FIRRM, PRPF6, NBR2, PLA2G15, RANBP3, NPHP1, LOC100507351, CAT,
MIR4672, FAM117B, TMTC2, AFG3L1P, KCTD19, SLC35F6, PAXIP1, TAOK3, FAHD2A, SAXO6, AGL, HNRNPA1P10, LY96, FLJ33534, TXNRD1, TPRKB, TAFA2, ASPH, SP100, SLC35A5, TTLL4, THOC6, CS, STBD1, ATP2C2,
BET1, PSMA6, CEBPE, UBASH3A, CFAP298, LTV1, NADSYN1, PRMT7, STAG3, PPP2R3B, FNIP1, NSMCE4A, FBXL17, ARHGAP45, ANKS6, TIMM50, TATDN1, MRPS12, NXPH1, PLS1, ANXA6, POP4, CDC26, ITGAV, PROSER3,
RBAK-RBAKDN, RBM15B, THAP2, CBX3, CFAP210, CTSL, LRRC10B, SRI, TMEM186, MIAT, SIL1, CEBPG, ABCA2, ALDH1A2, RTL10, RNASEK, PLVAP, PTPRCAP, LOC153684, PARD6A, SRPK1, HMGCL, SLX1A-SULT1A3, ADCY7, NEDD8-MDP1,
DNAJC25-GNG10, C1orf174, RALGPS1, TENT5C, NIPSNAP1, SPEN-AS1, LOC100506368, LDHA, LMNA, LOC100130987, QRSL1, ANAPC10, ATP5MC1, SNORA24, DNALI1, ACAD10, SNAR-F, RNF130, H2AC8, DNAJC15, FOLR3, AQP10, RNF148, MIR661, CCNYL1,
ECE1, CDCA5, RANBP10, FUCA1, PSPC1, CAPN5, OSTC, HIGD1A, LINC00028, TRIM14, AMOTL1, IQCF2, NISCH, ARHGAP42, MGARP, STN1, SEPTIN8, CSNK1G2, CELF6, REPS1, SLC30A10, CDH1, RPS8, MTHFS, RAB37,
GPC2, SPPL2A, CYP2D6, PRDM10, TRIB2, DHX40, NQO2, PMS1, TNFRSF21, ST3GAL2, AKR1A1, IL3RA, EIF2B4, RMDN3, MARCHF6, SCAMP4, JUND, ARHGAP18, CPEB2, MTERF1, TPTEP1, PIF1, MPP1, ITPRIP, PTBP1,
STK39, TIGD4, TMPO, MAGEB2, MED22, MON1A, SIN3A, RAD52, ANKRD20A2P, CPOX, FGF14-IT1, CILP, P3H4, SH3BGRL3, CXXC1, PDCL3, KIRREL2, CLCNKA, DNAJC6, MYL9, PCDHA5, SLC25A51, RTBDN, SIGLEC6, STRADB,
FAP, DHDDS, PNISR, PUS3, IGF2BP2, PTH2, LTBP2, DUT, C12orf60, BRMS1, MAML1, MATN1, SNAR-A8, EIF1AD, CCDC174, FOXA1, CFAP263, NEK8, SNHG6, BRAF, LGALS12, TNFRSF14, BAAT, RGPD5, SNORD25,
ZBED8L, MRFAP1, SYNGR3, IPO9, ACSM1, SP8, IFNAR2, TIMM13, INTS12, FAM86EP, PLSCR3, PAGE1, MTMR2, LSM11, RASSF7, NOP14-AS1, SMYD3, MTIF3, CHST9, CBY3, RCN2, DCTN3, PPP1R3D, COQ8A, CIPC,
SLC7A6, H2BC21, SNHG7, MIR3177, KCNJ18, RNU11, DHRS13, RBPJL, TCP1, ABCA17P, PDE6A, LY6D, LOC100132215, GTPBP1, LZTS2, TFIP11, CFAP70, GAB2, TOMM20, BCL9L, TACC3, DSTYK, H2BC4, FKBPL, CDAN1,
CPSF7, H2AC19, BROX, CACNG3, SRSF4, SEPHS2, HRH3, POLM, PIGY, BOLA3-DT, GPR176, FAM76B, SLX4, GFM1, CBX8, CD300LB, ANKRD10, MIR4761, RNF20, LOC100288069, GADD45G, PDXDC1, C1QA, RAB7A, GPD1L,
BAIAP3, RPUSD2, TRIM58, ATP1B1, M1AP, RPAP2, PPM1J, ASB13, ANK1, RNF170, ANO4, STAMBP, MIR1260B, CAPZA2, DRD4, PTMS, LOC728175, DDX5, CLK2, NOX5, MYD88, MAPRE1, BCL2L13, FADS1, PIGP,
ATF7, SPAG6, LINC00482, OLIG1, ECPAS, CILP2, LOC643387, RBM17, HDAC4, DLD, PCMTD1, SNRPC, SPTBN4, GRIN3A, CNPY3, SAMD5, ASIC4, ASH1L, ATXN2L, ABCD1, NET1, PAK2, MIR548H2, ESPNP, EPHB4,
RPS2, STX2, LIMA1, SH2D5, FAHD2B, NSUN2, TMEM181, SSR4, HNRNPM, PKIB, DHX34, CEP350, POLR1F, DDX12P, PPP3CB, SLC5A11, NAA60, DBT, SRPX2, CDK11B, TM2D1, PREB, PCSK9, MICU2, KCTD7,
GABARAPL2, SNORD58A, RRP8, IBA57, SLC6A19, PARS2, FGD3, DCAF5, CUL9, ERP29, PIH1D2, KATNAL1, NLGN3, DUS3L, CNTFR, SLC25A24, PRR23B, GGNBP2, GSPT1, TLCD1, TPI1P2, NOMO3, KANSL2, STAT5A, ADD2,
TBC1D13, HIPK3, CDX4, FBP1, HEXA, MEST, SMG5, NUCB2, SNX11, ORMDL3, KIN, ARL13B, PPP2R5A, RNF103, KCNG2, SOCS7, TDRKH, HSPA8, DOCK4, LOC441666, MIR3913-2, PIBF1, RAB9A, MRTFA, GPC6,
MIR4750, DCAF11, DGLUCY, TOGARAM2, SNX22, SMYD4, LMO2, SNORD1C, CEP89, RRM1, CNGB1, SKA2, LOC100507373, FAAP100, CMPK2, TPD52L2, RAB3D, SPATA46, MATR3, PLEKHG4, DDX47, MRPL52, ST3GAL4, AARS2, NME9,
WASHC5, SF3A3, LOC641367, SLC50A1, MDH2, GPRC5B, LOC100507564, SEMA6B, CPT2, CCDC93, SFXN5, POLDIP2, KIF3A, MMGT1, FAM135A, SPATA33, ATP6V0B, SMARCA2, TPT1, LOC100289561, ISG15, TSLIG3B, ID2, PPP1R2, AP3D1,
HCRT, RASSF6, RPL36A, RNF149, TSLIG3C, HBA1, KCNH7, NDUFB10, SLC35C1, CCDC69, MLLT6, AHNAK, CYTH4, EXOC3, CORO1B, CYB5R1, SLC35A3, MIR1539, GPRC5C, SPATA6, MIR3141, FMR1, NEK5, SNAPC2, MROH9,
SOCS1, MIR22, ABCC2, SH3BGR, SPATA8, CLASRP, TP53, ATF1, HCFC1, SNHG32, FASTKD3, RAP2C, RNF220, GALNT14, MIR365A, EXOSC2, TAF3, PSMA1, BEND7, MIOS, ATG4D, RHBDF1, PSEN1, COQ8B, KCNE1,
DBN1, CKS2, STXBP2, TMEM87B, SMARCA4, GNAI3, RASL11B, CCND3, FOXP4, MIER2, IFT140, GIT2, BOLA2, TEC, IMPA1, NSRP1, H4C14, ARCN1, TRIM25, HES7, PHOSPHO2-KLHL23, RNF113A, SFMBT2, ATP13A1, CLEC4M,
SNORD34, ATAD3B, TBC1D22B, KIAA0319L, OR2AK2, UBQLN4, SNCG, FITM2, IL17RA, EPB41L4A, PTPA, RAD9A, PYCR2, FUT1, MIR3649, BPGM, BCKDHA, SERF2-C15ORF63, PRKCSH, MAN1C1, DNAJC28, ADD1, FAM174C, SLC13A3, CENPI,
BABAM2, IRAG1-AS1, RUSF1, TRERF1, CYBRD1, UBE2V1, EXOG, PTPN2, PATL1, MIR4792, CDH15, SDSL, SLC2A8, C5AR2, LOC100129917, PTCD1, TGFB2, NEK3, TGFB1I1, GTF3C4, MGAT4B, CFAP299, TOMM70, SCARF2, IRF2BP1,
SBDS, PABIR1, DNAJC3, PLAGL1, PCDH17, KDM4B, NOL12, SNRNP200, LYPLAL1, FUNDC2, TCAIM, STK4, OR1F1, PIGG, SRSF3, RNH1, ETV5, IMPA2, S1PR2, HACD2, FNDC3A, TIMM8A, TEDC2, RPL23AP53, PABPC1L,
MARCHF5, AXL, P2RY11, LAMB1, KIF21A, TCTN1, NPRL3, FAABTP, CASP10, AQP8, BRAP, RILPL2, KLHL42, SREK1IP1, THAP3, IZUMO4, PEX7, SLC39A3, ALKBH4, PDE4C, CFAP276, KLHDC10, TMEM231, DDX59, IL6ST,
RPS23, OR4K2, SNORD35B, RREB1, TPK1, SP5, LOC646762, DCAF4L1, RPL18, TLCD4-RWDD3, SOWAHD, CAPG, TSPAN7, ATL1, BATF2, STAT2, CALCOCO1, FGF8, SORBS3, RAB2A, FBLIM1, RMC1, PTRH2, PRSS37, DNAJC19,
MTCP1, LARGE2, CDHR2, BCL10, LRIG1, CATSPERD, SSX2, MAP10, MIR591, PXYLP1, C18orf54, PCDH9, GLOD4, RIT1, DRC5, ADGRF2P, LTAP1, NEMF, CHRNA5, RNF24, PLEKHF1, GGA2, RPS19BP1, PRDX5, G3BP2,
LOC285819, MAPRE2, DNM1P46, LOC148709, STAG3L1, PSMD14, SACK1D, TMEM219, SLC19A2, ALS2CL, ERMP1, H3C4, OR5M11, PITX1, MPC1, DDIT4, HSD17B6, RPRML, MIR3189, KLHL5, TMEM69, LOC729911, SPAG5, CDC42EP1, DENND6A,
RDX, ATP8A1, PTGES3, SNORD101, PSMD12, GNPTAB, EIF3G, SDHAF3, SUN2, EIF2B5, MIR4741, HERC3, ARSG, PELP1, TYMS, UBE2W, NEK4, CAB39L, CTTN, KDM5A, PARPBP, CCDC85B, MS4A13, CD3G, GNA11,
GAPVD1, PBXIP1, BORCS8, INIP, INA, RIF1, CASP3, ANKS4B, NT5C3A, CGB2, MIR199B, SPG11, FSAF1, IARS1, DHX57, SEMA3A, SNX14, OGDH, IL10RA, HRH1, CDS2, TMEM144, CMTM6, LINC02870, RPL26L1,
OR52A5, CRNDE, DLGAP5, ZNG1C, FBXO28, DNAJB8, S100Z, BAZ1B, MAK, CFAP20, EXOSC8, PAX6-AS1, TXNDC16, PPIG, MYO18B, SLC15A4, CD320, TAF11, DOT1L, METTL9, ELOB, INTS13, POLA1, HIPK1, OFD1,
MST1P2, UBE2L3, ANKMY2, RPL7L1, NUCKS1, RPL13, GGN, SCO1, COPB2, CENPM, CORO2A, POU2F1, SNX13, CLVS1, UBB, PRR19, LYSMD1, SPTLC3, ATF5, TMEM59, RPL32, KIF13A, GTF2IP1, LANCL2, NDUFC2,
GLIS2, HEY2, INSIG1, LYPLA1, AP1S1, BCS1L, IL12A, ATP6V1B2, CCDC32, SLC35H1, PLD1, MAN2A1, SLC9B2, NDUFA11, GARIN2, CLSTN3, CIAO2B, BLOC1S1-RDH5, RDH16, GCN1, RPL15, SUGT1, LOC399815, AHCYL2, ANAPC13,
STRIP1, TAB2, EDC3, INTS9, CDK5, ETFDH, MIR3178, RER1, EVL, AKAP11, ATP2B4, RNF157, SUCNR1, H2BC13, SMARCAD1, DAP3, KCTD13, PRICKLE4, BCL2L2-PABPN1, KANSL3, LOXL4, CDK2AP2, LINGO1, PHF23, TMEM185A,
PHLDA2, TRAK2, HDAC10, NDUFB9, MRPL27, TPRG1L, FLOT2, ARIH1, LRRC8B, CYB5D1, PLOD3, STKLD1, ELK4, SERINC1, TTC21A, SCRN3, MIR409, POLR2J4, TSSK6, RFC3, CHMP6, FGF7P6, KHDC1, PCYOX1, CCDC148,
ST6GALNAC3, FAM47E-STBD1, TCP11, TEN1, CTXN2, C19orf81, NDUFAF1, SNORA57, DLX2, SNORA14B, SQSTM1, SEMA7A, TFCP2, LZTR1, HRK, DEFB115, PAQR8, COL4A5, IL15RA, DEDD2, SNORD22, STARD3, MITF, TIMM44, CDS1,
PRDM7, SSBP1, SPRY4, SLC7A14, CENPQ, TYW1, FAM241A, SLC38A6, ACVR2B, NDEL1, LOC283731, TRMT10A, TIFA, HOXB6, PEX13, SH3TC1, GSTM4, HLF, TMA16, PYGM, CSNK1G3, CCNL2, ASNS, TTLL12, ATP5MC3,
GRM2, KLHL8, PPP2R2C, SLC2A5, DDX39A, SNIP1, SIDT2, SUZ12, PXN, CIT, CFAP58, PDHA1, MAP2K1, SDC1, CREG1, MTMR9, HCG18, TRMU, SEC23IP, PSMB3, SAMD14, MECR, RAD21-AS1, IFT81, RGMB,
SPATS2L, CEP131, BMF, NCOA4, NAT10, B4GALT5, MORC3, KRTAP13-1, TRIM71, RMI2, MIR561, THAP11, NDUFC2-KCTD14, MTHFR, TAF13, SLC35D4, ACOX1, IARS2, NGDN, BABAM1, TMEM151A, CENPO, GTF2H2, DUSP28, ATP5MF,
CPD, MIR371A, GPHA2, MIR1286, EFNB2, BTBD8, DNAAF3, CDC6, FTCDNL1, RETSAT, COA1, RELB, TEF, NPBWR1, ABCC5, GPER1, CEP43, ELK1, PHTF1, CCDC107, NRBF2, PIK3R4, SMARCA5, LOC100499484, ATP2A2,
CTC1, GNL2, PRLHR, LOC256880, HAGH, NXPH4, MIR4276, GNPDA1, TUBA4B, AP1AR, ABCA3, ATXN7L2, NEUROG1, GSK3A, SLC40A1, MAPK3, C10orf53, SLC16A1, ESRP1, REV1, ATOSA, LLGL2, LSG1, UBXN1, DDAH1,
TEX30, TMEM216, PTPN4, LCMT2, CES4A, SUB1, SPI1, ACTR8, OGFOD1, LEKR1, POLR2J3, ARPC4, LOC150776, ANKRD12, SH2D4B, SAMD10, SLC43A1, PI4K2A, RNF128, TRMT11, C5orf34, TTLL13, SLC25A19, KDM6A, GLS,
KRR1, DGCR8, TRIM45, GSDMD, HBZ, ASXL2, SPRYD4, SZT2, GALE, KLLN, CMTM8, OPLAH, CFL1, SHPRH, ORC3, COX20, ETFRF1, C11orf86, PIGK, PLEK2, SNAR-E, PTOV1, B3GAT3, PEX14, KYAT1,
HSPA4L, KIF1C, HS3ST2, ROBO3, AVL9, BTBD19, IFITM2, LRRC17, BRCC3, PHOSPHO1, TAF5L, LIN9, RCN3, TRIM67, SLBP, FAM78A, SNORD114-31, LAMTOR2, GTF2I, APPBP2, SAMD13, NR1H3, CLN5, FJX1, IL11RA,
SLC38A1, CRLF3, PRPF18, GOLT1B, POLR3B, TMEM177, MMRN2, ID3, GALNT5, SEMA5A, SCAF8, GTF2A1, SEC61B, ATP2A3, PCTP, EPCIP, SSX2IP, SLC2A11, ITPRID2, MASTL, PPP2R5D, TCP10L, BTK, CYP4F3, GNAO1-AS1
